Organism: Mus musculus
Source: miEAA, miRTarBase mature

microRNAs (9):
- mmu-miR-10a-5p
- mmu-miR-10b-5p
- mmu-miR-1199-5p
- mmu-miR-1839-5p
- mmu-miR-1912-3p
- mmu-miR-298-5p
- mmu-miR-339-5p
- mmu-miR-709
- mmu-miR-741-3p

microRNA set: Slc25a42
